# SIRT7

Organism: Homo sapiens
Source: Harmonizome dataset Pathway Commons Protein-Protein Interactions
Set type: interacting protein
Association: protein-protein associations from low-throughput or high-throughput protein-protein interaction data
Measurement: association by data aggregation

sirtuin 7. This gene encodes a member of the sirtuin family of proteins, homologs to the yeast Sir2 protein. Members of the sirtuin family are characterized by a sirtuin core domain and grouped into four classes. The functions of human sirtuins have not yet been determined; however, yeast sirtuin proteins are known to regulate epigenetic gene silencing and suppress recombination of rDNA. Studies suggest that the human sirtuins may function as intracellular regulatory proteins with mono-ADP-ribosyltransferase activity. The protein encoded by this gene is included in class IV of the sirtuin family. [provided by RefSeq, Jul 2008] (NCBI Entrez Gene Database, 51547)

Genes (694):
AARS1, AATF, ABCE1, ABCF1, ACACA, ACAT1, ACIN1, ACLY, ACP2, ACSL3, ACTN1, ACTN4, ACTR2, ACTR3, ADNP, ADNP2, AFDN, AGL, AHCTF1, AHNAK, ALDH18A1, ALYREF, ANAPC1, ANKHD1, ANKRD17,
ANKRD28, ANKRD52, ANXA1, ANXA11, ANXA6, AP1B1, AP2B1, APP, AQR, AR, ARF3, ARHGDIA, ARID1A, ASCC3, ASNS, ATAD2, ATAD2B, ATAD3A, ATIC, ATM, ATP1A1, ATP2A2, ATXN2L, BARD1, BAZ1B,
BAZ2A, BEND3, BIRC6, BLM, BMS1, BOP1, BPTF, BRIX1, BYSL, C2orf69, CAD, CALR, CANX, CAP1, CAPN1, CAPRIN1, CBX1, CBX3, CBX5, CCAR1, CCDC148, CCDC86, CCT2, CCT3, CCT5,
CEBPZ, CENPF, CEP170, CGN, CHAF1A, CHAF1B, CHAMP1, CHD1, CHD2, CHD3, CHD4, CHD7, CHD8, CHERP, CKAP5, CKB, CLTC, CLUH, CNOT1, CNOT12, COIL, COL5A1, COPA, COPB1, COPB2,
COPG1, COPG2, CPSF1, CPSF3, CRNKL1, CSDE1, CSE1L, CSNK2A1, CSNK2A2, CTCF, CTNNA1, CUL4B, CUL7, CUL9, DCAF1, DCAF13, DDB1, DDX10, DDX18, DDX20, DDX21, DDX23, DDX24, DDX27, DDX31,
DDX42, DDX46, DDX51, DDX52, DDX54, DDX56, DHX15, DHX16, DHX30, DHX36, DHX37, DHX38, DHX57, DHX8, DICER1, DIDO1, DIS3, DLAT, DLD, DNAJA1, DNM2, DNMT1, DNTTIP2, DOCK7, DPYSL2,
DSP, DST, DTNA, DYNC1H1, EBNA1BP2, ECPAS, EDC4, EIF3D, EIF3E, EIF3I, EIF3L, EIF4A1, EIF4G1, EIF4G3, EIF5B, EIF6, ELAVL1, ELK4, ELP1, EPB41L2, EPB41L3, EPPK1, ESF1, EWSR1, EXOSC10,
FAM120A, FANCI, FASN, FAT1, FBL, FH, FKBP4, FLNA, FLNB, FLNC, FMN1, FMR1, FN1, FOXO3, FRYL, FSCN1, FTSJ3, FUBP3, FUS, FXR1, FXR2, G3BP1, GANAB, GAPVD1, GART,
GCN1, GDI1, GDI2, GEMIN4, GEMIN5, GFPT1, GIGYF2, GLYR1, GMPS, GNL2, GNL3, GSTP1, GTF2I, GTF3C1, GTF3C3, GTPBP4, H1-1, H1-10, H1-3, H1-4, H2AC20, H2AC4, H2AC7, H2AX, H2AZ2,
H2BC11, H2BC13, H2BC21, H2BC3, H2BC7, H3-4, H3C2, H4C6, HADHA, HCFC1, HDAC2, HDLBP, HEATR1, HECTD1, HELZ, HELZ2, HERC2, HERC5, HK1, HNRNPA3, HNRNPF, HNRNPUL1, HP1BP3, HSPA2, HSPA4,
HSPA9, HUWE1, HYOU1, IARS2, IGF2BP2, IGF2BP3, IGF2R, IK, ILF2, IMMT, IMPDH2, INA, INCENP, INTS1, IPO4, IPO5, IPO7, IQGAP1, IRS4, ITPR3, KARS1, KDM1A, KHSRP, KIF14, KIF1A,
KIF23, KIF4A, KIF5B, KMT2A, KPNA3, KPNA4, KPNB1, KRI1, KRR1, LARP1, LARP4, LARP4B, LARP7, LAS1L, LCP1, LMNA, LMNB2, LONP1, LRPPRC, LRRC47, LTA4H, LTF, MACF1, MAGED1, MAK16,
MAP1B, MAP4, MCM3AP, MCM4, MCM5, MCM6, MDC1, MDN1, ME2, MED12, MKI67, MOV10, MPHOSPH10, MRE11, MRTO4, MSH2, MSH6, MSN, MTA2, MTCL2, MTHFD1L, MTOR, MTREX, MVP, MYBBP1A,
MYCBP2, MYEF2, MYH10, MYH14, MYH9, MYO1B, MYO1C, MYO1D, MYO5A, NAA15, NAP1L1, NARS1, NAT10, NCAPD2, NCBP1, NCKAP1, NCOA2, NDUFS1, NEFL, NEFM, NES, NF1, NINL, NIPBL, NKRF,
NLE1, NLN, NNT, NOC2L, NOC3L, NOC4L, NOL10, NOL11, NOL6, NOL9, NOLC1, NOP14, NOP2, NOP53, NOP58, NPEPPS, NPM1, NR0B2, NRF1, NSA2, NSD1, NSD2, NSUN2, NUCLEOLIN, NUFIP2,
NUMA1, NUP107, NUP133, NUP153, NUP155, NUP160, NUP188, NUP205, NUP210, NUP214, NUP88, NUP93, NUP98, NVL, NXF1, OASL, OAT, OSBPL8, P4HB, PABPC1, PABPC4, PAICS, PARN, PBRM1, PCM1,
PCNT, PDCD11, PDCD6IP, PDHA1, PDIA4, PDS5A, PDS5B, PELP1, PES1, PFAS, PFKP, PGAM1, PGAM5, PGK1, PHF3, PHIP, PHRF1, PLEC, PLOD1, PML, PNN, PNP, PNPT1, POGZ, POLA1,
POLDIP3, POLE, POLR1A, POLR2A, POLRMT, POP1, PPM1G, PPP1CA, PPP1CB, PPP1CC, PPP2R1A, PPP6R3, PRDX4, PREP, PRKACA, PRKDC, PRKRA, PRMT5, PRP4K, PRPF40A, PRPF6, PRPF8, PRRC2A, PRRC2B, PRRC2C,
PSMC2, PSMC3, PSMC5, PSMD1, PSMD12, PSMD2, PTCD3, PUF60, PUM1, PUM3, PWP1, PWP2, PYGB, PYGL, RACK1, RAD21, RAD50, RAI1, RANBP2, RANGAP1, RB1, RBBP4, RBBP7, RBM15, RBM25,
RBM28, RBM34, RBM39, RBM6, RBMX, RCC2, RCL1, RECQL, REXO4, RFC1, RIF1, RNH1, RNPEP, RPF2, RPL10, RPL10A, RPL14, RPL15, RPL18A, RPL19, RPL21, RPL23A, RPL26, RPL3, RPL30,
RPL38, RPL4, RPL5, RPL6, RPL7, RPL7A, RPL8, RPLP0, RPLP1, RPLP2, RPN2, RPS10, RPS12, RPS14, RPS15, RPS16, RPS19, RPS2, RPS23, RPS24, RPS26, RPS3A, RPS4X, RPS5, RPS6,
RPS7, RPSA, RRP1, RRP12, RRP1B, RRP7A, RRP8, RRP9, RRS1, RSF1, RSL1D1, RTCB, S100A8, SART1, SART3, SBF1, SCAF11, SDHA, SEC13, SEC16A, SEC23A, SEC23B, SEC24C, SERBP1, SERPINH1,
SF3A1, SF3B1, SF3B2, SFPQ, SKIC2, SKIC3, SLC25A13, SLTM, SMARCA2, SMARCA4, SMARCC1, SMARCC2, SMC4, SMCHD1, SMU1, SND1, SNRNP200, SNRNP70, SNW1, SNX9, SON, SPAG9, SPEN, SPTAN1, SPTBN1,
SPTBN2, SRP68, SRP72, SRPK1, SRRM1, SRRM2, SRSF2, SRSF3, SRSF4, SRSF5, SSB, SSH1, STAG2, STAU1, STOML2, STRBP, SUGP2, SUPT5H, SUPT6H, SURF6, SYMPK, SYNCRIP, SYNE2, TAF15, TASOR2,
TBL3, TCF20, TCOF1, TEX10, TGM3, THOC2, TJP1, TJP2, TLN1, TNPO1, TOP1, TP53, TP53BP1, TP73, TPP2, TPR, TRIM28, TRIP12, TRRAP, TSR1, TTF1, TTLL12, TUBA1C, TUBB4A, TUFM,
TUT4, TUT7, U2AF2, U2SURP, UBAP2L, UBE2O, UBR4, UBR5, UBTF, UGGT1, UPF1, UQCRC1, UQCRC2, URB1, URB2, USP11, USP24, USP34, USP47, USP5, USP7, USP9X, UTP14A, UTP15, UTP18,
UTP20, UTP25, UTP4, UTP6, UTRN, VCL, VCP, VDAC1, VIRMA, WARS1, WDR12, WDR18, WDR3, WDR36, WDR43, WDR46, WDR6, WDR75, XAB2, XPO1, XPO5, XPO7, XPOT, XRCC5, XRCC6,
XRN1, XRN2, YLPM1, YTHDC2, ZBED4, ZBTB11, ZC3H11A, ZC3H13, ZC3H14, ZC3H18, ZC3HAV1, ZCCHC3, ZCCHC8, ZFR, ZMYM3, ZNF318, ZNF512, ZNF638, ZSWIM8

Link: http://www.ncbi.nlm.nih.gov/gene/51547
